Transcription factor: ZNF267 (zinc finger protein 267)
Species: Homo sapiens
Database: ChEA3 tissue library, liver
Content: genes co-expressed with the factor in samples of this tissue

Co-expressed genes (300):
SEPTIN7P6, RBBP4P2, PRIM2, DCP1A, ZNF718, HAPSTR1, RP11-206L10.8, BMS1P4, PARGP1, ULK4P2, PPP1R2, SLC30A5, PKD1L3, RRN3P2, AC004381.8, CD99P1, RP3-465N24.5, PPP1R2P1, AC016582.2, SUGT1P3, SUGT1P1, SCAMP1, AC093642.5, ANKRD7, RP3-454G6.2,
AC092798.2, RPL23AP53, CTD-2547E10.6, LINC00674, CASP8AP2, RP11-100G15.12, RP11-23J9.7, AC007389.1, AC092835.2, OR2C3, RP11-478C6.2, ZNF518A, ZNF705EP, AL365273.1, CCPG1, MIPEPP3, YTHDF3, RP11-382B18.5, STRIP1, FAM91A1, RP5-937E21.8, CHRNB2, RP11-73B2.6, H3P4, CTD-2313N18.7,
XX-FW81066F1.2, ATE1OSP, ADRB3, RP11-343C2.7, PCBP2P1, RP11-643G16.4, AC000095.12, RP11-611O2.3, BP-2171C21.2, SMURF2P1, ASB15, BMS1P7, FAM25A, ANKRD20A17P, ST3GAL1P1, SPINK7, CCDC179, ANTXRLP1, HCG22, BMS1P21, CC2D2B, RP11-403I13.4, RP11-84A14.6, GLUD1P6, RP11-741G21.1,
HSFY2, RP4-614O4.11, CA5B, RP11-69H7.2, GNRHR, UBE2L2, ARMH4, RP11-343C2.9, PTCHD3P1, RP11-23J9.6, ZNRF2P2, PSPC1P1, PDZK1P1, SCGB1A1, RP11-157L3.6, AC007228.8, AC005779.2, IDI2, RP11-407P15.1, RP11-55J15.2, RP13-210D15.4, MRPL35P3, TEX12, CTD-2666L21.1, TRIM26BP,
FAM25BP, AC010547.9, RP11-123K3.4, RP11-369J21.13, EAF1, ST13P5, RP11-553K23.2, CLCA4, GPR79P, RP11-508N22.9, CFAP99, RP11-128B16.5, MUC22, RP11-212P7.1, RP11-27I1.4, API5P2, PGBD4P3, RP11-15B24.3, FADS2B, PPP1R2P2, CALML3, RP11-453E17.3, RP11-403I13.9, CTD-2285G11.1, VPS11,
HNRNPA1P62, RP11-342A23.1, HNRNPA1P7, HMGN2P35, HNRNPCP2, CTD-2207L17.1, CEP164P1, RP11-25H11.1, RPL23AP51, PSMB3P2, TSSK1B, CLDN34, AC018735.1, CSNK2A3, PRPF18, RP11-6B6.3, CLCP1, UBE2Q2P2, SIGLEC22P, RP11-1221G12.2, OR5AK2, RP11-697N18.3, ESRRAP2, MATN1, AC010642.2,
RPL13P6, IMPA1P1, RP11-303G3.6, GJA9, DEFB109D, RP11-475I24.9, ABHD16A, CSNK1G1, LMAN1L, CH17-478G19.2, TRGV2, UBXN8, GHRL, FAM91A3P, FAM238A, PFN1P3, TSTD3P, OR6M3P, ERICH6, OFD1P6Y, AC213203.1, WASHC2FP, RP11-885B4.2, AP002884.2, AC243587.1,
HMGN2P5, RP11-58C22.1, OAZ3, RP11-50E11.2, ULK4P1, PARG, ADAD2, RP11-15H20.8, AC018804.6, LRRC77P, RP11-322E11.6, RPL23AP34, ENPP7P4, RP11-274B21.13, SLC6A21P, RP11-381O7.3, RP11-505K9.4, PFN1P6, NUS1P2, MED28P7, RP11-74C1.2, LRTM3, AC130709.1, C3orf86P, LA16C-306E5.2,
SRP54-AS1, RPS21P4, NFATC3, RPL13AP6, RPS10P16, IFITM4P, MRPS31P4, RP11-77K12.5, RP11-605P22.1, ZP3RP, ROCK1, BMS1P2, RPSAP41, RP11-17M15.2, PIK3R6, AC023908.1, C5orf67, BMS1P3, HCG27, RP11-98L12.2, RP1-37E16.12, ALG10, ZNF705A, RP11-307N16.6, DEFB109B,
RP11-236F9.2, RP11-346J10.2, TRGV1, CTC-312O10.2, RP11-214K3.25, H3-7, GLUD1P3, RPS4XP16, HMGN2P38, CTC-490E21.12, AF011889.5, C3orf80, RP11-574E24.3, NKAPP1, MRPL35P2, HMGN2P28, CSPG4P11, RP11-10G12.2, OR5BK1P, RP11-143H17.1, RP11-848P1.9, SEC22B, RPL23AP87, AC025263.3, PDE4DIPP4,
ADIPOQ, RP11-458D21.5, FAM238B, RNF2P1, MT1CP, CTC-250P20.2, CRNN, PCBP2, HMGB1P35, OR2A1, GCSHP3, COX7BP2, AC010091.1, AC144568.4, PPP1R2B, GOLGA8M, FBP2, CCL27, SPTLC1P1, SVIL2P, IGKJ2, ENPP7P1, RP11-104G3.2, RP11-467J12.4, EEF1DP2,
RP11-727A23.1, DFFBP1, FAM187B2P, HMGN2P27, RP4-777O23.3, CCDC150P1, RP11-495P10.10, RP11-497H16.7, AC073135.8, CICP6, DPPA2P3, RPL23AP11, RP13-228J13.10, TSSK2, RSU1P3, PFN1P4, FGF10, LILRA3, RP5-1065J22.4, RP11-353N4.5, DPPA2P4, RP5-1173I20.1, VN1R34P, OR10J7P, MYOT
